JRK (Jrk helix-turn-helix protein)
Homo sapiens, ChEA3 tissue library, hematopoietic

Content: genes co-expressed with the factor in samples of this tissue

Co-expressed genes (300):
ZFP64P1, RP11-60C6.6, KRT39, CTB-134H23.3, FGF11, UTP25, RP11-96J19.4, RP1-276J11.3, YAP1P2, RP11-21C4.5, TSPY1, NDUFB2P1, IFNA12P, RP5-1033H2.1, AC010141.1, OR1M4P, NIPA2P5, MED28P4, RP11-13A1.2, PRRG1, TMCC1P1, IFNA6, AC079448.1, RP3-400B16.2, RP11-728D14.6,
SLC17A3, ZSCAN16, MRPS18BP1, VIRMA, IFNA8, RP11-690I21.3, RP11-234B24.5, SLITRK3, CTB-60E11.11, CTIF, OLIG3, C20orf202, RP11-487E1.2, THAP12P9, HOXC12, RP11-166O4.4, RP11-235G24.2, PIWIL1, OR5C1, RP11-609L23.2, AC009237.2, VN1R64P, RP11-324E6.4, BICDL1, OR4G3P,
AC009541.1, RP11-613F22.7, LL0XNC01-16G2.1, RP11-492C2.1, RP11-119H12.4, FAM124A, AC111200.2, OR1S1, CCT6A3P, GRAMD1A, ZFYVE26, CTRL, FBXW4P1, PNCK, CCDC57, GOT1L1, HTR1E, PTRH1, BAG2, TMPOP2, HORMAD2, CIR1P3, AC004813.1, FAM197Y4, SOX10,
TRAJ23, MTHFS, CYCSP23, TRIM51FP, ADIPOR2, PMM1, C1GALT1P2, SLC9A3P3, RP11-60C6.5, TRAV9-2, MTND4P29, CTD-2566J3.2, MYO3B, SYT6, SEPTIN2P1, KRTAP21-1, RP11-397G17.1, USP7, RP1-292L20.2, TRIM51BP, SLC6A14, SMPD3, C1QL2, OR2AT1P, UROC1,
CTD-3107M8.1, FTH1P26, NANOG, TRIM51EP, OR1S2, CH507-210P18.3, SH2D3C, FAM78B, NCAM2, SYT14, SDHAF4, DCSTAMP, ZNF844, TRIM51, PRDM13, RP5-860F19.8, RGS12, NIBAN1, TMED3, CARD18, DEFA11P, LRRC37A3, PFKM, DEFA7P, SLC7A2,
AC005040.3, HAUS1P3, RCC1L, STIL, DTWD1, RP11-75L1.6, RP11-124D2.7, MLEC, KPNB1, CNOT10, CTD-2557P19.4, RPL7P49, ELOCP33, PRR19, PNRC1, AL365202.1, EDA2R, DPY30, FLVCR2, GGTLC5P, IL5RA, EGFL8, UNC13A, CA14, DHX57,
RHOXF1P3, IL21, NOX5, TONSL, TOMM40, EVPL, CDK15, RP11-111M22.2, BEND2, BCHE, EP300, LYPLA2P1, BX842568.1, CAPN12, RP11-566H16.1, IGLVIV-53, AL353997.11, KCNMB3, CDK2AP2P3, CIMIP7, PTGER4P2, RP11-112L18.1, OR2A14, OR12D3, OR4C3,
LRP2BP, CTD-2020P22.1, RP11-341D18.6, RP11-439E19.6, LRRC31, PHB1P16, CDK2AP2P1, GTSF1L, TRPV4, EEF1DP8, CCL16, UQCRBP3, CRISP1, OR4C46, PODXL2, PIH1D2, RP11-342M1.6, RPL5P19, KRT18P21, RHOXF1P1, ASCL1, OR8J3, RP11-554D14.1, AC140725.8, AC027612.3,
MUC7, RP4-604G5.3, PLEKHA3, RP11-372E1.7, TRIP13, HYKK, RP11-589M2.1, RPL17P3, OR7E104P, RP11-339B21.8, KLHL24, RP11-362I1.2, ALOX12P2, ABHD4, LRRC2, RP11-420C9.1, CDK2AP2P2, RP11-479I16.2, HMGB3P16, RP11-436P7.1, SAMD8, NUP210, OR51D1, USP35, PRKDC,
GGT3P, TRIM75, RP11-234P3.4, PTPRF, YME1L1, METTL8, CEP112, OR4C7P, RP11-2H8.3, KRTCAP3, TSPY4, PNPLA3, RDH5, KRT8P25, MAEA, GNB3, IGFL4, CA5A, TNPO2, DUSP5P1, EGFL7, USP9YP9, PRAMEF31P, RP11-306I1.1, DVL2,
SPINDOC, TBC1D32, CORIN, ZNF599, LRIG2, BNIP3, RP11-405F3.2, AC068042.1, RP11-11A9.1, AC010518.2, ZNF780A, CD300A, OXSM, DKK2, NUFIP1P1, AL109923.1, LRFN1, CICP16, KRT18P8, RRP1, SARM1, IFIT1P1, SLFNL1, ABCA3, AHRR,
ZMYND19, HMGN1P13, RP11-11A9.2, TGFBR3L, STIM1, CEP44, HNRNPDP2, SV2B, RXYLT1, PDPK2P, TTBK1, MCM3AP, POLR1A, GEMIN6, ZNRF2, FAM3C, KRT17P5, TLCD2, GFRAL, AC007204.3, SEMA3G, RP11-382F24.1, SLC39A14, RHO, CHI3L2
